cyclic purine nucleotide metabolic process (GO:0052652)
Danio rerio, FishEnrichr library GO Biological Process 2018

Set type: genes annotated to a Gene Ontology biological process

Genes (18):
- adcy1a (adenylate cyclase 1a)
- adcy1b (adenylate cyclase 1b)
- adcy3a (adenylate cyclase 3a)
- adcy5 (adenylate cyclase 5)
- adcy6a (adenylate cyclase 6a)
- adcy6b (adenylate cyclase 6b)
- adcy8 (adenylate cyclase 8 (brain))
- gc2 (guanylyl cyclase 2)
- gucy2ca (guanylate cyclase 2Ca)
- gucy2d (guanylate cyclase 2D, retinal)
- gucy2f (guanylate cyclase 2F, retinal)
- gucy2g (guanylate cyclase 2g)
- npr1a (natriuretic peptide receptor 1a)
- npr2 (natriuretic peptide receptor 2)
- si:ch211-132f19
- si:ch73-139e5
- si:dkey-206f10
- si:dkey-37g12
